# Microglial cell, Blood vessel

Organism: Homo sapiens
Source: CellMarker 2.0
Tissue: Blood vessel
Condition: normal

Marker genes (1):
- AIF1 (allograft inflammatory factor 1): experiment (PMID 32401820)

Cell Ontology: CL:0000129
Papers: Vascularized human cortical organoids (vOrganoids) model cortical development in vivo. PLoS biology 2020 (PMID 32401820)
